Organism: Arabidopsis thaliana
Source: Gene Ontology annotations
Aspect: molecular function
Evidence codes: IBA biological aspect of ancestor; IEA electronic annotation

Genes annotated directly (2):
- AT1G70570 (anthranilate phosphoribosyltransferase): enables, IBA
- AT1G63660: enables, IEA; IBA

GO term: GMP synthase activity
Catalysis of the reaction: ATP + XMP + NH4+ = AMP + diphosphate + GMP + 2H+.
Identifier: GO:0003921
Parent terms: is a ligase activity, forming carbon-nitrogen bonds; part of GMP synthase (glutamine-hydrolyzing) activity
